Organism: Homo sapiens
Source: Harmonizome dataset GWASdb SNP-Phenotype Associations
Set type: phenotype
Association: gene-phenotype associations by manual GWAS curation
Measurement: genetic association by data aggregation from genome-wide association and other genetic association studies

Genes (1179):
TRIM26, PGBD1, BORCS7-ASMT, MAD1L1, ITIH3, CACNA1C, NKAPL, TSPAN18, LRRFIP1, TTC33, MIR137HG, ZKSCAN4, NOTCH4, CACNB2, LSM1, TSNARE1, TCF4, PRKAA1, NOS1AP, NT5C2, CNNM2, ANK3, QTMAN, AMBRA1, SDCCAG8,
SYNE1, TTLL11, HHAT, QPCT, SMG1, POLR1H, PDZK1, SLCO6A1, FTCDNL1, MPC2, AS3MT, ZEB2, MRM2, BTN3A2, PPP2R2B, MTRFR, CSMD1, AKT3, ZBTB20, LOC285819, RORA, BTN2A1, ITIH1, MROH2A, TENM4,
RENBP, ZSWIM6, CACHD1, CTIF, ADAMTS16, ITIH4, SRR, TMEM132D, LOC643542, AGAP1, CHST11, HLA-DQA1, PIK3C2A, TBXAS1, SLC17A1, PDE4D, TNIP1, ADAMTSL3, SGCD, SLC17A3, MMP16, POM121L2, NTM, MUCL3, NFKB1,
ZNF804A, CNTNAP2, NEURL1, MTHFR, CCDC88C, FEZ1, LAMP3, IFT74, CACNA1S, MYO18B, ANKS1B, PHF8, ARHGAP4, DRD2, HUNK, NALCN, GPR137B, RERE, CKLF, HK2, FOXN3, CHST8, BCL9, BRD2, LRRC4C,
SPTLC1, PALS2, PLAA, FXR1, AK3, B3GALT5, NFATC2, CTNNA3, NCKAP5, DLC1, ATXN1, ADGRL3, DIPK1A, NTRK3, PLPP1, BTN2A2, TRAIP, FLOT1, DECR1, MECP2, TBC1D2B, RELN, SNX29, EML5, ADAM19,
WWOX, PGPEP1, ZFP90, CDH13, BPI, LYZL4, MAP3K9, KCNMB2, CCDC60, TMEM245, SPAG16, PRKCZ, SAA2, EFHD1, USHBP1, MYRIP, GPSM3, CUL9, COL25A1, NFKBIL1, LOC100287329, BABAM1, SYK, GRID1, TAOK2,
ATRNL1, KIF21B, RFX2, LOC401324, AGBL1, CALN1, PALB2, EFNA5, PTPRG, RYR2, ERBB4, DOCK3, RBM15B, GABRB1, TRIM71, SNORC, MSH5, PIK3C2G, IFT88, MSRA, ITSN2, NLRC5, ACSM1, PAQR5, ABCD1,
GATAD2B, DCDC2, PID1, CRTC3, SMARCA2, PLCB2, ST3GAL1, VAT1L, MXRA5, OR5M1, PSORS1C2, CDIP1, WNT7A, RPL5, RBFOX1, LINC00299, KIF26B, VPS13C, NKAIN2, NPAS3, CACNA2D3, SLC39A1, PPFIA2, SMARCAD1, COL4A2,
ATP6V1B2, SEMA3A, PRRC2A, MRTFA, ADIPOR2, AGBL3, AKAP9, LIAT1, CUX1, CAAP1, RNLS, CBX2, ATP8A2, NR2F6, TRPM8, RSU1, EPB41L2, GLT8D1, LOC343052, ZMIZ1, CACNA2D1, BMAL1, DENND4B, DMD, NGF,
GRIK1, KAT2B, TRAF3, KMT2A, ARHGAP31, TTC39B, CELF5, ZZEF1, HLA-DOB, NLGN4X, ACSL6, MAST4, FMO6P, PIAS3, ARFGEF3, ANO4, FBXO11, SHISA9, COL28A1, ERC2, CNTNAP5, ADAMTS6, PKNOX1, TNIK, AHI1,
RAD54L2, ZCCHC14, KCNJ11, LARGE1, ANKEF1, NREP, PRPF3, CTNND2, BCAS1, GRIN2A, MCC, SNX8, TTL, TMTC1, CLEC17A, KDM4C, IFT172, TTC1, ARAP1, PTPN21, SULT6B1, SLC35F4, LINC02906, COMMD10, HDAC4,
SHLD1, KCTD2, MYOM2, DOCK6, PTPRN2, DDX31, MTMR9LP, PRSS35, FMO3, GPC6, CRYBB1, LINC00558, LOC400794, FAM110C, ZFYVE28, SNTB1, SCAND3, FHOD3, PDE1C, CHST12, APP, GTF3C4, TXNRD2, SEZ6L, SNAP91,
ADAMTS19, WWC3, S100Z, BEAN1, PRORP, DTNA, TMEM252, MYH13, BCAP31, MYO5B, DIP2C, LYVE1, MAGI2, CYFIP2, EDNRB, ITPR1, PDE11A, LPP, NAALADL2, ZNF518A, MTSS1, EPB41L4B, ERG, CFH, USH2A,
FBLN2, ADRA1B, EVPL, LINC03033, MSI2, STK4, JARID2, ANK2, EXOC4, TNNI3K, COL2A1, LUZP2, ARHGAP26, NRG1, GRM8, SH3PXD2A, TC2N, IQCC, ATP2B2, MFN2, ARL15, NCAM1, PPP1R36, ELP3, ATP6V1G2-DDX39B,
ATP6V1G2, EPG5, PLCG2, LOC100507564, SLC2A9, VIPR1, STX18, FHIT, PTPRD, GABBR2, ALG5, TENM2, RYR3, XKR4, PCSK5, CELF4, RASA3, CCSER1, NIBAN1, VPS41, GLDC, GRAP2, KSR2, KCNN3, CAMKMT,
PHF2, NOX3, OPCML, SEMA4A, SDC2, MC1R, DLX6-AS1, ITPR2, ZFPM2, ATXN7, STX8, ZNF716, NLGN1, TRPC7, SPON1, SLC22A3, PLXNA2, ROR1, GABARAPL1, FRRS1L, CAMK1D, WRN, FURIN, MYO5A, SLC24A3,
CUL5, CMTM6, TBC1D1, LCE3E, SENP7, SLC4A4, WBP2NL, SEPTIN3, MVB12B, TSBP1, WDR4, BRAP, SLC35A5, DAB1, CNTN4, RIPK4, GRM1, DCLK1, COL11A1, C1QTNF3-AMACR, CDH4, ANO3, TRMT9B, LEPROT, BANK1,
MACROD2, LRMDA, CRYL1, SLC20A2, GPN1, NBAS, SNX13, GCNT1, NID1, COP1, SH2B2, EPHA7, TBC1D22A, TBC1D15, LINC02694, ELP1, KIAA0319, EYA1, LRP8, STMN4, SNX16, EEFSEC, INTS9, EDIL3, LRRIQ1,
HS3ST3A1, MICU2, PRKCE, HK1, AOAH, MAPK4, CAMK2D, STK32B, FLACC1, CASP8, PRIM2, NAGA, RBMS3, SMAD5, KYNU, THTPA, ANKRD11, KIF5A, CPO, ASTN2, FUT4, CAPN14, SP110, DLG2, TBCD,
PDZD2, CMTM8, TBL1XR1, LOC100507431, CHD3, PDE4C, EYA4, CARMIL1, HLA-F-AS1, CYP3A43, KCNIP4, WHRN, CARS2, CYP7B1, DNM1L, BMP5, SGSM3, CTNND1, GFRA1, ESRRB, CLSTN2, MKLN1, ABCC6, AFF2, NRG3,
SPTBN1, MCCD1, RNF144A, PLA2G4C, MGAM, FRMPD4, PCIF1, CDH12, FMNL2, LOC100288974, RGS11, HECW1, MOB3B, VSIG10, PRELID3B, FUT9, TECRL, ARID5B, GPANK1, KCNAB1, HACD2, PCLO, MPRIP, ETV6, CYP2E1,
SYNGAP1, TAP2, TAS2R19, ARMC7, P2RX6, IMMP2L, PCOLCE2, TMEM51, SPATA7, NUP210, PDE3A, TLX1NB, ABCA1, FEZF1, DTNBP1, ZNF366, KIAA1671, ADAMTS17, COL13A1, FGF14, TVP23A, EPB41L4A, ARHGEF26-AS1, SLAIN1, KCNMA1,
TEX101, VGLL4, TSPAN32, ADGRV1, KCND3, PIWIL4, EVA1C, C6orf15, AGBL4, GTF2A1, KDM5B, FTO, HPGDS, KIAA1958, ARSG, CDK14, CERCAM, PTPRU, MAGOH, SMYD3, TNRC6B, SORCS2, IRAG1, ANGPT2, FIG4,
COL5A3, SH3KBP1, GREM2, MUC22, ANGPT4, ZNF592, PAPPA, SLC38A10, ABCC4, PPFIBP1, WSCD2, SNAPC3, IQCN, AKAP1, CCDC13, TSPEAR, ATP5PD, LOC100506944, KCND2, SPP2, RBP2, TNR, COPB2, WDR37, SLC30A6,
SDK1, RBP1, SLEAR, CD44, FAM107B, BTAF1, KDM3B, DHX34, LIPA, NRXN1, LOC100128714, RGS6, OLA1, DCC, MGAT5B, DGKB, HIVEP2, CHRNA9, CHI3L1, SIRT3, RALGPS1, GUCY1A2, ALK, CFAP92, PSD3,
PPA2, EVI5, DIS3L2, NPR3, MRAP2, KREMEN1, CFAP61, WDR1, PSORS1C1, APBA1, PREX2, ZCCHC2, FAM81A, KDM1B, TRAPPC3L, PSTPIP2, PTP4A1, RIMS1, SLIT3, GATA2, DPP10, SCAF1, NYAP2, ATF7, WASL,
LOC646736, MED26, KIF26A, DSCAM, PARVA, LARS2, ESRRG, ASIC2, NPC1L1, MICB, COL17A1, TCEA3, POMT2, CHST9, MEST, CYP2C9, CGGBP1, PLD1, IGFN1, INPP5J, NRCAM, PRRC2B, NR3C2, PAX5, CHST3,
RGS7BP, SYT2, GCKR, BUD23, DISC1, PTPRK, DOCK4, STK10, EEF1E1, NYNRIN, ZFAT, ATP8B4, SAMD5, PPP1R1C, CNTN5, TMEM131L, IBTK, RBFOX3, CALHM5, COL22A1, EXO1, OVCH1, ENTPD6, PEPD, DDX18,
SEPTIN10, ENPP6, PLCXD3, GALNT16, MAMDC2, NRXN3, RNF11, OR8A1, FASTKD2, LOC729911, DDX4, DSTYK, PHACTR2, TEAD1, ROBO2, PIAS1, PRSS48, FAM163A, RPGRIP1L, TMEM273, POU6F2, SNX19, ADGRB3, PREPL, UNC13A,
VAMP4, NOSTRIN, SLC3A1, DGKI, ERC1, PPIE, PRMT7, CMIP, ANKS6, FOXP1, LOC100507291, TPCN2, ACSS3, PLA2R1, EMC2, ZNF512, SPATA31H1, STYK1, WASF3, CTNNAL1, PRKCH, CDYL2, SLC24A2, MAML3, TNFRSF8,
SYNPO2, FLJ32955, ZFHX2, DNER, PCNT, RIN2, TTC27, MYPN, MYH9, SLC5A1, TMEM267, ANKRD12, SMAD5-AS1, ELOVL6, CHEK1, FAM53C, EFCC1, ADAMTS9, VMA12, PLD5, AKAP13, RRAGD, DPYSL3, INPP4A, STK24,
FSTL4, NINJ2, ADCY10, COL11A2, FOXK1, ITGA2, DLGAP3, MACROD1, SORBS2, SLC35F3, THRB, PDGFC, VAV2, ZNF750, ITGB6, TTC21B, KIAA1217, MTUS1, ZNF85, LIMCH1, NIPAL3, GLT1D1, MPV17L2, ARNT2, RAP1B,
DFFB, OR9Q1, LINC00619, GMDS, QSOX1, MOXD1, CD226, SAXO2, SGCZ, CNDP2, CORO2A, MAP2K4, GAP43, GNAQ, LGR6, AGAP11, CPSF2, KCNE1, GLIS3, FBLN5, PGAP2, DENND5B, SLC15A3, COL4A1, RTCA,
PTPRT, PCBP3, PPM1F, LRRC72, CRYBG1, DYSF, AP1G2, GRID2, TMEM106C, NFIB, LRP1B, HS3ST2, STARD13, SETD4, ABCC8, MYLK4, TMEFF2, MYO10, CALHM4, ST3GAL3, EHD2, GRIK2, NUCB2, VPS8, MAPK10,
SPMAP2, ADTRP, RNF31, HMCN1, NOS2, ERBIN, ZNF365, MUSK, BSN, LOC100505797, ZNF831, VEPH1, CSMD2, MAPK15, ARAP2, PCDH9, RWDD1, RGS7, STAM2, LRCH1, ROBO1, TCERG1L, DBI, PRPF40A, E2F2,
SSTR2, POLR1HASP, PSMB8, KIF6, WHR1, ZSCAN2, DNAH5, CIART, DLEU7, KIAA1549, PNPLA1, ABCA13, PCDH7, EIF3D, EIPR1, NIN, FOXRED2, FZD6, FYB2, SRBD1, TAP1, ADAM12, SUZ12P1, CHRNA4, FAM135B,
MLIP, RASGRP1, TGFA, MYO3B, UBE2D4, FBXO30, OTX2-AS1, TM9SF2, WDR72, PRR15L, GHR, CD34, RBM33, IKZF2, SP2, SLC39A11, PNKD, NDUFC2-KCTD14, TNFSF11, DOP1A, PIGF, PLVAP, KLF12, SPSB1, SLC25A17,
ZBTB16, CRLF3, RAI14, VDAC1, ALDOA, SLC8A1, SYT14, ZNF385D, USP12, UNC5C, ZC3HC1, SPTLC3, HOOK1, DIP2A, DTX2P1-UPK3BP1-PMS2P11, GABRA5, PAM, CD59, EPHB1, MAPRE1, HERC3, TSHZ3, CFB, APOM, SCML4,
THSD4, LATS2, LINGO2, FBXO38, TRDMT1, SANBR, VPS37C, TYRP1, PPIP5K2, C2, PDE7B, WDFY4, RIMKLB, TRPM1, KLHL40, NOBOX, FRY, C1orf54, DOCK2, WIPI2, TNRC6C, VWDE, KRT71, DDOST, PLEKHG1,
GLI2, MFSD2A, LOC100294145, FARP1, PRUNE2, VAV3, MASP1, CSF2RB, SLC39A13, KALRN, TMEM184B, RPS6KA2, CALY, NECTIN4, PLEKHA6, PBX3, KIF23, TOX, SORCS1, FGGY, FSTL5, JUP, PPP1R9A, MOV10L1, RNF220,
LOC100128993, ANGPT1, HIVEP3, EPC1, BBS4, GPC5, DIDO1, RNF39, HK3, PPFIBP2, SLC1A2, JAZF1, USP43, RP1L1, AP3D1, SEPTIN11, NCOA7, MUC21, TMEM184C, ARHGAP24, GIN1, PLPP3, AMBP, CNGB3, SPATS2L,
CLASP1, PPP2R1A, HECW2, PAICS, PTGFRN, NALF1, GABRB3, QDPR, PCCA, LOC145694, CNNM1, LHFPL5, PGM2, TEX29, KLC2, COL27A1, COL1A2, CCDC150, DGKG, RSPO3, PARD3, NTN4, TTC23, DYNC2H1, NDUFS5,
HNRNPC, RPS6KC1, ABI1, PTN, HERC4, SERGEF, MTREX, REL, ME1, EPHB2, SPI1, SP7, NFYC, RAB3C, MUC6, SYBU, PIEZO2, YEATS2, MAGI1, TTC29, PTPRM, AIRE, HEATR3, NCAM2, ATG5,
GRM7, NOVA1, CDKN2B-AS1, IFT27, CSGALNACT1, ARHGAP12, DDX3X, PDE4B, TDH, URGCP, DAAM1, SRPK1, INSR, FRMD6, POLR2J4, UBR4, DAG1, HCP5, SLC17A6, MGAT3, ACOXL, FAT2, SLC11A1, PELI2, CDK10,
MRPL52, DUSP10, AXDND1, GLI3, MBNL2, SLC6A1, EBF4, TTC22, ETNK2, CPNE4, RHOBTB3, ADCY2, HTR2C, ARHGAP15, CADPS, LOC400685, PRODH, PARP4, NMB, AP2A2, SPMIP7, EGFEM1P, HIBADH, CDKN2B, CDH2,
LSMEM1, IL1RAPL1, EGFLAM, TRAPPC10, PARVG, RAP1A, IQSEC2, RNF123, TFEB, KRT35, ADCY8, EYA3, KIF2A, ANKRD44, EYA2, SIGLEC5, ANO2, ECT2L, METAP1, RGCC, PTPRB, NFASC, TNRC18, NMNAT2, CHN2,
BARX2, ELAVL2, LOC339622, MYCL, RASAL1, CCDC141, LOC152225, TMEM44, REST, CYYR1, MAN2A1, ALOX12B, CPQ, HYCC1, LTBP1, XRCC2, F13A1, RGS21, ZSCAN30, TCTA, INSL3, PTPN14, PLK4, COBLL1, GATA4,
DOCK10, SLCO1C1, PLEKHM3, DHX29

Gene list: schizophrenia
A major psychotic disorder characterized by abnormalities in the perception or expression of reality. It affects the cognitive and psychomotor functions. Common clinical signs and symptoms include delusions, hallucinations, disorganized thinking, and retreat from reality.. A severe emotional disorder of psychotic depth characteristically marked by a retreat from reality with delusion formation, HALLUCINATIONS, emotional disharmony, and regressive behavior. (Experimental Factor Ontology, EFO_0000692)
Link: http://jjwanglab.org/gwasdb/gwasdb2/gwasdb2/go_trait/HP:0100753
